Organism: Homo sapiens
Source: GenCC gene-disease validity submissions

Genes (1):
- TLR8 (toll like receptor 8): limited (unknown, Labcorp Genetics (formerly Invitae)) PMID:33512449; strong (x-linked, PanelApp Australia) PMID:33512449 PMID:34981838; supportive (x-linked recessive, Orphanet) PMID:33512449

Disease: immunodeficiency 98 with autoinflammation, X-linked
Identifier: MONDO:0024777
